Bifid ureter
Homo sapiens, Human Phenotype Ontology gene annotations

Incomplete duplication of the ureter.

Identifier: HP:0030037
Parent terms: is a Ureteral duplication

Genes with this phenotype in their diseases (5):
- COL18A1 (collagen type XVIII alpha 1 chain): Knobloch syndrome 1 (OMIM:267750, 1/12); Knobloch syndrome (ORPHA:1571, occasional)
- FIBP (FGF1 intracellular binding protein): tall stature-intellectual disability-renal anomalies syndrome (OMIM:617107, 1/1); Tall stature-intellectual disability-renal anomalies syndrome (ORPHA:500095, frequent)
- PAK2 (p21 (RAC1) activated kinase 2): Knobloch syndrome (ORPHA:1571, occasional)
- PBX1 (PBX homeobox 1): congenital anomalies of kidney and urinary tract syndrome with or without hearing loss, abnormal ears, or developmental delay (OMIM:617641)
- PORCN (porcupine O-acyltransferase): focal dermal hypoplasia (OMIM:305600)
